Reduced euglobulin clot lysis time
Homo sapiens, Human Phenotype Ontology gene annotations

Abnormally decreased length of time required for an in vitro clot to dissolve in the absence of the normal plasmin inhibitors. This test is a clinical assay used to measure fibrinolysis. The euglobulin fraction of plasma is precipitated and used to form clot by addition of thrombin; after clot forms the rate of clot breakdown (fibrinolysis) can be monitored.

Identifier: HP:0040247
Parent terms: is a Abnormality of fibrinolysis

Genes with this phenotype in their diseases (1):
- SERPINF2 (serpin family F member 2): Congenital alpha2-antiplasmin deficiency (ORPHA:79, frequent)
